negative regulation of extrinsic apoptotic signaling pathway in absence of ligand (GO:2001240)
Mus musculus, miEAA, GO Annotations indirect mature

microRNAs (98):
- mmu-miR-1187
- mmu-miR-1192
- mmu-miR-1195
- mmu-miR-1199-5p
- mmu-miR-122-5p
- mmu-miR-124-3p
- mmu-miR-1251-5p
- mmu-miR-125b-5p
- mmu-miR-129-5p
- mmu-miR-134-5p
- mmu-miR-146a-5p
- mmu-miR-146b-5p
- mmu-miR-149-5p
- mmu-miR-150-5p
- mmu-miR-151-3p
- mmu-miR-155-5p
- mmu-miR-15a-5p
- mmu-miR-16-5p
- mmu-miR-17-5p
- mmu-miR-181a-5p
- mmu-miR-1839-5p
- mmu-miR-185-5p
- mmu-miR-1904
- mmu-miR-1943-5p
- mmu-miR-1946a
- mmu-miR-1946b
- mmu-miR-195a-5p
- mmu-miR-19a-3p
- mmu-miR-1b-5p
- mmu-miR-204-5p
- mmu-miR-208a-3p
- mmu-miR-208b-3p
- mmu-miR-20a-5p
- mmu-miR-210-3p
- mmu-miR-24-3p
- mmu-miR-26a-5p
- mmu-miR-290a-5p
- mmu-miR-292a-5p
- mmu-miR-296-3p
- mmu-miR-298-5p
- mmu-miR-29a-3p
- mmu-miR-29a-5p
- mmu-miR-29b-3p
- mmu-miR-29c-3p
- mmu-miR-301b-3p
- mmu-miR-3065-5p
- mmu-miR-3088-3p
- mmu-miR-3089-5p
- mmu-miR-3093-5p
- mmu-miR-3098-3p
- mmu-miR-30e-5p
- mmu-miR-31-5p
- mmu-miR-3102-3p
- mmu-miR-3105-3p
- mmu-miR-329-3p
- mmu-miR-338-3p
- mmu-miR-339-5p
- mmu-miR-340-5p
- mmu-miR-344f-3p
- mmu-miR-3473a
- mmu-miR-34a-5p
- mmu-miR-34b-5p
- mmu-miR-34c-5p
- mmu-miR-351-5p
- mmu-miR-362-3p
- mmu-miR-425-5p
- mmu-miR-429-3p
- mmu-miR-433-3p
- mmu-miR-449a-5p
- mmu-miR-449b
- mmu-miR-449c-5p
- mmu-miR-466a-5p
- mmu-miR-466d-5p
- mmu-miR-466e-5p
- mmu-miR-466f-3p
- mmu-miR-466i-3p
- mmu-miR-466i-5p
- mmu-miR-466k
- mmu-miR-466l-5p
- mmu-miR-466p-5p
- mmu-miR-466q
- mmu-miR-495-3p
- mmu-miR-497a-5p
- mmu-miR-499-5p
- mmu-miR-503-5p
- mmu-miR-5046
- mmu-miR-5127
- mmu-miR-546
- mmu-miR-669c-5p
- mmu-miR-669d-5p
- mmu-miR-669n
- mmu-miR-704
- mmu-miR-709
- mmu-miR-743a-3p
- mmu-miR-743b-3p
- mmu-miR-758-3p
- mmu-miR-767
- mmu-miR-882
